Human immunodeficiency virus type 2 (ISOLATE D205,7): curated Gene Ontology annotations
Source: UniProt-GOA
Evidence codes: ISS sequence or structural similarity

host cell plasma membrane (cellular component, GO:0020002)
- gag (Gag polyprotein): located in, ISS

virion membrane (cellular component, GO:0055036)
- gag: located in, ISS
